Organism: Homo sapiens
Source: Harmonizome dataset GeneRIF Biological Term Annotations
Set type: biological term
Association: gene-biological term associations from literature-supported statements describing functions of genes
Measurement: association by literature curation

Genes (7):
- CD4 (CD4 molecule)
- FOXP3 (forkhead box P3)
- IL2RA (interleukin 2 receptor subunit alpha)
- IL7R (interleukin 7 receptor)
- PIK3R1 (phosphoinositide-3-kinase regulatory subunit 1)
- REL (REL proto-oncogene, NF-kB subunit)
- RELA (RELA proto-oncogene, NF-kB subunit)

Set: hypersplenism
